# angiotensin maturation

Organism: Drosophila melanogaster
Source: Gene Ontology annotations
Aspect: biological process
Evidence codes: IBA biological aspect of ancestor

The process leading to the attainment of the full functional capacity of angiotensin by conversion of angiotensinogen into mature angiotensin in the blood.

Genes annotated directly (3):
- CG8774 (uncharacterized protein): involved in, IBA
- CG8773 (uncharacterized protein): involved in, IBA
- CG32473 (uncharacterized protein): involved in, IBA

Identifier: GO:0002003
Parent terms: is a peptide hormone processing; part of regulation of angiotensin levels in blood
